# adult somatic muscle development

Organism: Mus musculus
Source: Gene Ontology annotations
Aspect: biological process
Evidence codes: TAS traceable author statement

The process whose specific outcome is the progression of the adult somatic muscle over time, from its formation to the mature structure.

Genes annotated directly (1):
- Utrn (utrophin): acts upstream of or within, TAS PMID:1461282

Identifier: GO:0007527
Parent terms: is a somatic muscle development
